Organism: Homo sapiens
Source: ChEA3 tissue library, innate immunity
Content: genes co-expressed with the factor in samples of this tissue

Co-expressed genes (300):
JPH3, SLC35E2A, DDHD2, ZNF382, HP1BP3, IGSF9B, PHF6, SPAST, CADPS2, RSBN1, KLHDC2, CLASP1, EEF1AKMT2, LMBR1, DSCAML1, TMOD3, MSH6, TFCP2, GSK3B, UBE3A, MBTD1, TPR, TMEM106B, ZNF292, SOX5,
PCNX4, MINDY2, GREB1L, MACROD2, PRKAR1A, ZC3H13, RPRD1A, NKAIN3, TMEM170A, SPECC1L, TCF20, ZNF558, SMC1A, DPF3, SUDS3, KLHDC10, BRD10, ESCO1, IFT80, ZNF138, CREBZF, NF1, APC, ZNF714, CHD6,
PCSK2, PJA2, RALGPS2, ACBD5, RAB6A, SRP9, FER, KAT6B, CEP97, PDCL, WDR17, BBS1, SAMD8, EPM2AIP1, BOD1L1, SEPTIN7, GET1, SMARCC2, TTBK2, NSD3, AKAP9, ZNF772, ZNF678, CAPN7, HLTF,
SMC5, DZIP3, TMCC1, ZFP14, POGZ, LNPK, ATRX, ZNF606, KLF7, IFT38, CEP89, KLHL42, SLC6A17, CDKN1B, FAM162A, UBN2, KLHL9, ZKSCAN1, DHX40, ZMYM2, BNIP3L, GRID1, NR2C2, ERC1, TOP2B,
MAPKAPK5, DYNC1LI2, TMEM169, ANKRD50, TAOK1, SCRN3, CCP110, IFT81, CPLANE1, DDX6, RFX3, AGO3, PCMTD1, NUCKS1, PPP2R5E, USP47, CBX5, SPAG16, HACE1, SBF2, ZNF84, PM20D2, SLC12A2, NKAPD1, ZMYM4,
PDS5B, SCAMP1, LSM14A, ZNF770, TTC3, SMC3, PPIL6, PCDHB9, MATR3, ZNF532, CASC3, PTPN11, ZNF217, SKIDA1, CUL4B, STAU2, ARPP21, ATAD1, ZC3H6, KMT2A, GAB1, ATP2B4, KRAS, CASD1, SEPTIN2,
PRKCI, KIAA1958, PRKCE, SNAPC3, FBXW11, OGA, OARD1, UBXN7, USP22, SAMD5, EML5, IPMK, ZBTB18, PTCH1, TMOD2, XKR4, CEP290, ZNF181, MTX3, CACNG8, ZNF354C, TMTC4, TP53BP1, QKI, SMAD1,
ZNF74, FBXO11, ARL10, RSF1, GABRB3, AP2B1, NEO1, ANKRD26, CLCN3, OBI1, IFT172, ARHGEF9, ALG10B, CLASP2, ZFP30, ADD1, PHF3, LIX1L, RUFY3, PREX2, SCRN1, MIB1, ZNF148, MORN4, NMNAT2,
RCN2, BCL11B, KIF5B, COPG2, KDM3B, TCF12, ZNF12, TNKS, PGAP1, HHIPL1, FBXO45, TM9SF3, SENP2, CA10, OR2C3, ERBIN, MBOAT2, NUDT3, EGLN1, G3BP2, ZNF616, TSLIG3B, MSL1, MAP3K9, TAF1,
RABGAP1, MAGI3, SPTBN1, ABI2, KDM5B, TMTC2, FAM199X, PREPL, ZFP90, DACH1, ST8SIA1, CKAP5, ISLR2, FAT3, CRACD, TRIM37, ZRANB1, MYH10, AKT3, KIF3A, ZNF608, MARCHF6, ZNF827, AKAP11, CFAP97,
KCTD3, CANX, ZC2HC1A, ZNF260, ERBB2, PNMA2, PRRC2B, ARHGAP35, POU2F1, DENR, CNTNAP3B, EXOC5, ANK2, RP11-382A20.3, FRMD3, YLPM1, METTL14, KDM3A, ADGRL3, NBEA, HMGN1, CBX1, SEPTIN11, NAP1L1, PHIP,
FNBP1L, RNF20, ARMH4, PIK3R3, SCAI, TCAF1, RERE, PUM2, BTBD10, LRP6, MCC, EGF, MYEF2, CASK, TJP1, EIF4G3, KIF1B, PPP1R9A, AKAP6, ROBO1, GRIA3, FAM168A, PTPRS, SACS, SUCO

Transcription factor: CREB1 (cAMP responsive element binding protein 1)
